# common variable immunodeficiency

Organism: Homo sapiens
Source: GenCC gene-disease validity submissions

Genes (6):
- CTNNBL1 (catenin beta like 1): limited (autosomal recessive, ClinGen) PMID:18722174 PMID:23343763
- BLK (BLK proto-oncogene, Src family tyrosine kinase): moderate (autosomal dominant, PanelApp Australia) PMID:19667185 PMID:23224494
- TNFSF12 (TNF superfamily member 12): limited (autosomal dominant, ClinGen) PMID:9405449 PMID:9560343
- ICOS (inducible T cell costimulator): definitive (autosomal recessive, ClinGen) PMID:11343121 PMID:11343122
- VAV1 (vav guanine nucleotide exchange factor 1): limited (autosomal dominant, PanelApp Australia) PMID:20638113 PMID:23058036
- TNFSF13 (TNF superfamily member 13): limited (autosomal recessive, ClinGen) PMID:10973284 PMID:18180376

Identifier: MONDO:0015517
